HP_LEFT_ANTERIOR_FASCICULAR_BLOCK
Homo sapiens, MSigDB 2026.2.Hs, Human Phenotype Ontology

Left anterior fascicular block. Conduction block in the anterior division of the left bundle branch of the bundle of His. [HPO_CONTRIBUTOR:DDD_dbrown]

Exact source: HP:0011711

Members (8):
- ACTC1 (actin alpha cardiac muscle 1)
- EMD (emerin)
- FLNC (filamin C)
- LMNA (lamin A/C)
- SCN5A (sodium voltage-gated channel alpha subunit 5)
- TNNC1 (troponin C1, slow skeletal and cardiac type)
- TNNI3K (TNNI3 interacting kinase)
- TRPM4 (transient receptor potential cation channel subfamily M member 4)
